GO term: protein-glutamine N-methyltransferase activity
Species: Bos taurus
Database: Gene Ontology annotations
Description: Catalysis of the reaction: L-glutaminyl-[protein] + S-adenosyl-L-methionine = N(5)-methyl-L-glutaminyl-[protein] + S-adenosyl-L-homocysteine + H+.
Identifier: GO:0036009
Synonyms: protein glutamine N-methylase activity; protein glutamine N-methyltransferase activity
Parent terms: is a N-methyltransferase activity; is a protein methyltransferase activity; is a S-adenosylmethionine-dependent methyltransferase activity
Child terms with annotated genes: peptide chain release factor N(5)-glutamine methyltransferase activity (1); histone H2AQ104 methyltransferase activity (1)
Aspect: molecular function
Evidence codes: IEA electronic annotation

Genes annotated directly (1):
- HEMK2 (HemK methyltransferase 2, ETF1 glutamine and histone H4 lysine): enables, IEA

Further genes annotated to more specific terms (2):
- FBL (fibrillarin)
- HEMK1 (HemK methyltransferase family member 1)
